GO term: CAT tailing
Species: Danio rerio
Database: Gene Ontology annotations
Description: The C-terminal elongation of 60S-anchored stalled nascent polypeptide chains with untemplated alanine and threonine tails (CAT tails). CAT tails participate in the recognition of stalled nascent chains by the ribosome quality control system.
Identifier: GO:0140708
Parent terms: is a cytoplasmic translational elongation; part of rescue of stalled cytosolic ribosome; part of ribosome-associated ubiquitin-dependent protein catabolic process
Aspect: biological process
Evidence codes: IEA electronic annotation

Genes annotated directly (1):
- nemf (nuclear export mediator factor): involved in, IEA
